Organism: Danio rerio
Source: Gene Ontology annotations
Aspect: molecular function
Evidence codes: IEA electronic annotation; ISS sequence or structural similarity

Genes annotated directly (3):
- kdm1a (lysine demethylase 1a): enables, IEA
- kdm3b (lysine demethylase 3B): enables, IEA
- phf8 (PHD finger protein 8): enables, IEA; ISS

GO term: histone H3K9me/H3K9me2 demethylase activity
Catalysis of the removal of a methyl group from a di or a monomethyl-lysine residue at position 9 of the histone H3 protein. This is a dioxygenase reaction that is dependent on Fe(II) and 2-oxoglutarate.
Identifier: GO:0140683
Synonyms: histone H3-di/monomethyl-lysine-9 demethylase activity
Parent terms: is a 2-oxoglutarate-dependent dioxygenase activity; is a histone H3K9 demethylase activity
